# AGCUUUU

Organism: Rattus norvegicus
Source: miEAA, miRBase Seed family mature

microRNAs (2):
rno-miR-208a-5p, rno-miR-208b-5p
